FOXD4L5 (forkhead box D4 like 5)
Homo sapiens, ChEA3, GTEx co-expression library

Content: the 300 genes whose expression follows the factor's most closely across GTEx samples

Co-expressed genes (300):
LPL, ACACB, LIPE-AS1, ADIPOQ, PRXL2A, CIDEC, LIPE, PPARG, TMEM132C, TIMP4, SLC19A3, CD300LG, TRARG1, MTARC1, PNPLA2, ADIPOQ-AS1, C19orf12, FZD4, CIDEA, AIFM2, SPAAR, ITSN1, PRKAR2B, SLC66A1LP, GPD1,
GYG2, AQP7, PLXNA4, SEMA3G, VKORC1L1, PHLDA3, PLIN1, NMT2, SLC7A10, FABP4, HEBP2, RAMP2-AS1, FAM89A, ACVR1C, ABCD2, GPATCH11, BTNL9, LINC02237, AGPAT2, ITGB1BP1, ABLIM3, NWD2, CD36, LVRN, TBC1D16,
NXNL1, LGALS12, GHR, CPM, FAM241A, EGFLAM, TLN2, GLUL, ADCY3, GGCT, PEX11A, PLAAT3, ADGRL4, TRHDE-AS1, LEP, PLIN4, MGLL, SRPX2, ROCK2, ADH1B, SLC7A6, MAP1LC3C, ESYT1, ACO1, PFKFB3,
PEX19, RBP7, PHLDB1, GALNT15, STAT5A, RETSAT, NMB, SIK2, SPRY2, MMD, APOL4, ARHGAP20, GPBAR1, MYMX, APOLD1, USP33, INHBB, RPGR, PDP2, ANGPTL4, PALMD, ARHGEF15, ABHD15, LNCOG, RDH5,
PTPRS, LHX6, BBS10, SRPX, PRRT4, CTIF, GABRE, GPX3, EIF4EBP2, ELMOD3, DEFB132, KLB, AFAP1L1, UVRAG, DOC2B, PC, ZNF366, PPP1R1A, DIPK2B, FADS3, ARHGEF7-AS2, FOXD4L4, PIK3R3, FASN, MOCS1,
DTX1, SOX17, TSPAN15, S1PR1, EBF2, LPIN1, NRIP1, THSD7A, SLC29A4, EBF3, GPAM, TNMD, CNR1, LINC01537, CRK, MOSMO, MGST1, FOXO1, GPR180, PRDX6, POLN, CNTFR, TXLNG, AGTR1, MAPK11,
ASPH, GYG2P1, CD248, GRK3, ZBED3, NOTCH4, AVPR2, PDE3B, CDC42EP4, IRS2, SYNE3, ADRA2A, MESP1, ECHDC1, SHANK3, SLC15A5, ECHDC3, LDLRAD3, HSPA12A, FAM199X, PPA1, TACC1, PKN3, AKR1C2, SPRED2,
DOCK9, ADAMTS15, SLC25A1, PCDH19, PTPRM, FGF10, BMP6, CDKN1C, SLC35C1, G0S2, NRN1, GPR4, MMRN2, COL5A3, NR1H3, RMDN3, SLC35G2, GPR146, RASGRF2, RNF125, HOXB-AS1, CDO1, RAB2A, VWF, EDNRB,
MEST, TSKU, SASH1, HEY1, CD59, PDE2A, SSB, TMEM135, MT-ND2, CCDC85A, ST6GALNAC3, NANOS1, MT1A, PDK4, LRRC8C, CYYR1, CSAD, LAMC1-AS1, LINC02202, ELOVL5, FAM124B, SPTBN1, HCAR1, MRAS, BOK,
MGAT3, FGF12-AS2, OGFRL1, XAGE3, NOVA1, RAMP2, MDFIC, FRMD4A, ZFAND5, BCAR3, ANO2, LINC02043, RRN3, ACSS3, ABL2, PZP2P, KIF22, TIE1, RAPGEF3, OSBPL1A, RALY, FKBP5, STEAP4, PIK3R1, ABCA9,
LRFN4, AMOTL2, MT1M, ZNF22, SSTR2, IGF1, RTN4, GNAI1, MRAP, PIK3CA, LNX1, LINC01697, TMEM72-AS1, MEOX1, ALDH1L1-AS2, SESTD1, LAMB1, RDH10, MFAP3, TMTC1, UHMK1, BCAP31, CDC42EP2, LINC02582, VTI1B,
PRICKLE2-AS1, LINC01929, TENM3, NUAK1, PTEN, RDH10-AS1, APOL6, BAG4, TSEN2, RASA3, FAM110D, INPP5K, MCTP1, ACER3, DLC1, TNS2, FAH, HID1-AS1, MYO1C, DCUN1D3, SERPINF1, AASS, HIPK3, CYP4B1, LIFR
